Cell type: Hepatoblast, Fetal liver
Species: Homo sapiens
Database: CellMarker 2.0
Cell Ontology: CL:0005026
Papers: Comparative analysis of cell lineage differentiation during hepatogenesis in humans and mice at the single-cell transcriptome level. Cell research 2020 (PMID 32690901)
Tissue: Fetal liver
Condition: normal

Marker genes (5):
- DAPK3 (death associated protein kinase 3): reported as DLK; experiment (PMID 32690901)
- HNF4A (hepatocyte nuclear factor 4 alpha): experiment (PMID 32690901)
- GJB1 (gap junction protein beta 1): experiment (PMID 32690901)
- FXYD1 (FXYD domain containing ion transport regulator 1): experiment (PMID 32690901)
- AFP (alpha fetoprotein): experiment (PMID 32690901)
